negative regulation of G0 to G1 transition
Homo sapiens, miEAA, miRPathDB GO Biological process mature

microRNAs (18):
- hsa-miR-193b-3p
- hsa-miR-200b-3p
- hsa-miR-200c-3p
- hsa-miR-21-5p
- hsa-miR-24-3p
- hsa-miR-30b-5p
- hsa-miR-30c-5p
- hsa-miR-30d-5p
- hsa-miR-30e-5p
- hsa-miR-34a-5p
- hsa-miR-484
- hsa-miR-487b-3p
- hsa-miR-548ac
- hsa-miR-548as-3p
- hsa-miR-548bb-3p
- hsa-miR-548d-3p
- hsa-miR-548h-3p
- hsa-miR-548z
